GO term: regulation of canonical NF-kappaB signal transduction
Species: Rattus norvegicus
Database: Gene Ontology annotations
Description: Any process that modulates the canonical NF-kappaB signaling cascade.
Identifier: GO:0043122
Synonyms: regulation of I-kappaB kinase/NF-kappaB cascade; regulation of I-kappaB kinase/NF-kappaB signaling
Parent terms: is a regulation of intracellular signal transduction
Regulates: regulates canonical NF-kappaB signal transduction
Child terms with annotated genes: positive regulation of canonical NF-kappaB signal transduction (193); negative regulation of canonical NF-kappaB signal transduction (110)
Aspect: biological process
Evidence codes: IBA biological aspect of ancestor; IEA electronic annotation; ISO sequence orthology; ISS sequence or structural similarity

Genes annotated directly (8):
- Capn3 (calpain 3): involved in, ISS; ISO
- Cpne1 (copine 1): involved in, IBA; ISO
- Dab2ip (DAB2 interacting protein): involved in, ISS; ISO
- F2rl1 (F2R like trypsin receptor 1): involved in, ISS; IEA; ISO
- Sqstm1 (sequestosome 1): involved in, ISS; IEA; ISO
- Traf6 (TNF receptor associated factor 6): involved in, IEA; IBA
- Ufl1 (Ufm1-specific ligase 1): involved in, ISS
- Zfand6 (zinc finger AN1-type containing 6): involved in, ISS; ISO

Genes annotated directly: involved in, IBA (8):
Optn Ppm1a Ppm1b Ppm1n Traf1 Traf3 Traf4 Traf5

Genes annotated directly: acts upstream of or within, ISO (7):
- Angpt1 (angiopoietin 1)
- Btrc (beta-transducin repeat containing E3 ubiquitin protein ligase)
- Lime1 (Lck interacting transmembrane adaptor 1)
- Nfkbib (NFKB inhibitor beta)
- Nkiras2 (NFKB inhibitor interacting Ras-like 2)
- Nlrp12 (NLR family, pyrin domain containing 12)
- Wdr83 (WD repeat domain 83)

Genes annotated directly: involved in, IEA (6):
Irak3 LOC100360522 Rplp1 Stat3 Tnip2 Tnip3

Genes annotated directly: involved in, ISO (10):
- Clec7a (C-type lectin domain containing 7A)
- Gbp7 (guanylate binding protein 7)
- Hspb1 (heat shock protein family B (small) member 1)
- Il1b (interleukin 1 beta)
- LOC120095693 (small ubiquitin-related modifier 2-like)
- Pdpk1 (3-phosphoinositide dependent protein kinase-1)
- Sphk2 (sphingosine kinase 2)
- Tifa (TRAF-interacting protein with forkhead-associated domain)
- Tifab (TIFA inhibitor)
- Wnt5a (Wnt family member 5A)

Genes annotated directly: involved in, IEA; ISO (4):
- Pbld1 (phenazine biosynthesis-like protein domain containing 1)
- Tnf (tumor necrosis factor)
- Plcg2 (phospholipase C, gamma 2)
- Pidd1 (p53-induced death domain protein 1)

Shown not to apply (1):
- Pik3ap1 (phosphoinositide-3-kinase adaptor protein 1): involved in, ISO

Further genes annotated to more specific terms (265):
Nfkbid, Rbck1, Mir199a2, Nod1, Il1rap, Prkce, Lta, Tnfsf10, Irak2, Tnfrsf1a, Card9, Tlr9, Tlr2, Ddx21, Cx3cr1, Ube2v1, Trim39, Nup62, Nod2, Stat1, Tnfsf11, Mtdh, Chuk, Rela, Nr1h4,
Trem2, Myd88, Esr1, Gstp1, Cav1, Akap13, Rhoa, Nlrc5, Mir138-2, Tax1bp1, Lrrc19, Trim5, Mas1, Unc5cl, Tlr3, Mapkbp1, Prmt2ip, Pias4, Mir27a, Nfat5, Xiap, Huwe1, Irak4, Il1a, Insr,
Tfrc, Trim59, Trim25, Peli1, Cd40lg, Lrrfip1, Prdx2, Lamtor5, Nlrx1, Nfkbia, Nfkbil1, Irak1bp1, Eda, Terf2ip, Nampt, Ubd, Otud7b, Rel, Eda2r, Trim13, Trim52, Mavs, Fadd, Ikbke, Mir16-2,
Erc1, Trim62, Carm1, Hspa1a, Tab3, Ankrd42, Tirap, Dnaja3, Tnfsf14, F2r, Eif2ak2, S100a13, Lilrb4, Parp1, Chrna7, Irgm, Litaf, Cd200, S100b, Siva1, Tnfrsf11a, Htr2b, Tnip1, Itch, Ticam1,
Ube2i, Ube2n, Cd36l1, Slco3a1, Sharpin, Mir146a, Mir138-1, Tmsb4x, Mir21, Azi2, Mid2, Ikbip, Trim8, Usp20, Mir30c2, Mir15b, Arrb2, Tlr7, Mir140, Ube2v1l1, Tradd, Tlr6, Ankrd17, Peli2, Ccl21,
Atp2c1, Traf3ip2, Malt1, Agt, Camk2a, Lpar1, Card19, Clec4d, Edar, Ripk1, Cat, Lims1, S100a4, Traf2, Alpk1, Ticam2, Irf3, Sirpa, Casp8, LOC134486712, Ripk2, Bcl10, Nr1d1, Ins2, Adipoq,
Cul1, Map3k13, Dhx15, Flot2, Trappc9, Prl, Ror1, Brd4, Snip1, Pim2, Ikbkb, Sirt1, Nfkbie, Riok3, Map2k5, Nr2c2, Prmt2, Gapdh, Dhx36, Mir195, Flot1, Per1, Tgm2, Rhoh, Spi1,
Psma6, Faim, Tlr4, Prkcb, Card11, Hdac1, Klf4, Card10, Rora, Sting1, Prkn, Tnfaip3, Prdx3, Irak1, Arrb1, Tnfrsf19, Mir365b, Prkd1, Ccdc22, Clec4a, Tnfsf15, Tab2, Ajuba, Tbk1, Ltbr,
Olfm4, Rnf31, Fbxo7, Cx3cl1, Trim40, Map3k3, Cflar, Tut4, Lurap1, Cd36, Ddx1, Tank, Faf1, Tle1, Tgfbr3, Jmjd8, Tgfb1, Trim30c, Mir30c1, Cyld, Slc39a8, Trim28, Zc3h12a, Hspa1b, Faslg,
Zc3hav1, Zmynd11, Inava, Cth, Parp10, Casp1, Traip, Mir497, Stat4, Il1rl1, Lrrfip2, Nlrc3, Cd40, Cactin, Tlr8, Abl1, Il1r1, Trim32, Pycard, Ccl19, Tmc8, Map3k7, Anxa4, Tspan6, Nkiras1,
Birc2, Ltf, Sbno1, Pink1, Ilk, Usp10, Ppp2cb, Nlrp6, Lurap1l, Ddrgk1, Abl2, Fbxw11, Rbx1, Ikbkg, Cd74
